Organism: Homo sapiens
Source: miEAA, NPInter mature

microRNAs (13):
hsa-miR-20a-3p, hsa-miR-33a-3p, hsa-miR-1244, hsa-miR-125a-3p, hsa-miR-508-3p, hsa-miR-1255a, hsa-miR-1321, hsa-miR-298, hsa-miR-3139, hsa-miR-33b-3p, hsa-miR-708-3p, hsa-miR-1255b-5p, hsa-miR-377-3p

microRNA set: MYO18B
